negative regulation of protein K63-linked ubiquitination
Macaca mulatta, Gene Ontology annotations

Any process that stops, prevents or reduces the frequency, rate or extent of protein K63-linked ubiquitination.

Identifier: GO:1900045
Synonyms: down regulation of protein K63-linked polyubiquitination; down-regulation of protein K63-linked polyubiquitination; downregulation of protein K63-linked polyubiquitination; inhibition of protein K63-linked polyubiquitination; negative regulation of protein K63-linked polyubiquitination
Parent terms: is a regulation of protein K63-linked ubiquitination; is a negative regulation of protein polyubiquitination
Regulates: negatively regulates protein K63-linked ubiquitination
Aspect: biological process
Evidence codes: IEA electronic annotation

Genes annotated directly (3):
- CEP63 (centrosomal protein 63): involved in, IEA
- GPS2 (G protein pathway suppressor 2): involved in, IEA
- PLAA (phospholipase A2 activating protein): involved in, IEA
